Organism: Homo sapiens
Source: Rat Genome Database disease ontology annotations
Evidence codes: IAGP association of genotype and phenotype; ISS sequence or structural similarity

Genes annotated directly (1):
- CACNA1G (calcium voltage-gated channel subunit alpha1 G): IAGP from ClinVar; IAGP from OMIM; IAGP from ClinVar PMID:25741868; 2 more

Disease: cerebellar ataxia type 42
An autosomal dominant cerebellar ataxia characterized by gait instability, dysarthria, nystagmus, and saccadic pursuits with variable age of onset and severity and slow progression that has material basis in heterozygous mutation of the CACNA1G gene on chromosome 17q21.
Identifier: DOID:0111742
Synonyms: CACNA1G-RELATED DISORDERS; SCA42; spinocerebellar ataxia 42; SPINOCEREBELLAR ATAXIA TYPE 42
Parent terms: is a autosomal dominant cerebellar ataxia
